CBX1 (chromobox 1) (part 1 of 4)
Homo sapiens, GTRD 20.06

Method: at least one ChIP-seq meta-cluster of the factor in the promoter, -1000 to +100 bp from the transcription start site

Bound genes (10131):
ZNF395, AC067930.1, ARRDC4, AC117394.2, LINC01547, FMO4, API5, ORMDL1, PHTF2, SHTN1, RBM5, BMS1P4-AGAP5, ATAD2B, SPART, PLAGL2, PUM1, SNRPB2, FAM21EP, MCAT, ENSG00000226803, USP54, H2AZ1, ENSG00000272057, ENSG00000247199, ZNHIT3,
PLEKHB2, LRPPRC, C9orf40, CASC11, PLA2G4C, PCYOX1, RNF128, AC118553.1, ATP1B1, ZNF66, CYP51A1-AS1, UAP1, CPLANE2, RHBDD2, TMEM106C, ENSG00000229291, LOC105372244, IRF2BPL, CHSY1, PNPT1, FAM171A2, CCDC71, NPAS1, EBPL, SOX2-OT,
FAM89A, CDR2-DT, HCG9, PCLAF, FARP2, BRI3, SNX11, XRCC2, ZNF808, MRPL9, ENSG00000279227, CRLS1, ENSG00000280717, ZNRF2, DIDO1, SEC22B, TBCC, NUDT16, SPRY4, STEAP2-AS1, ADRA2A, ZBTB4, PHLPP1, IFT122, SORL1,
ENSG00000274259, SH3TC1, PXMP4, Z82244.2, ZNF786, NCAPD2, PXYLP1, SNAPC5, NME1-NME2, ACCS, ZNF280D, LCMT2, ZC3H3, TTC1, C15orf61, ENSG00000273155, ENSG00000259164, PRSS30P, ACTL8, ENSG00000248740, TMEM232, OPRM1, KCNIP2, PDCD5, PURPL,
ACAT2, BSDC1, RNA5SP243, RAB12, BLTP3A, LMAN2, KAT2A, BPNT2, CDH24, BCL2L2-PABPN1, BUB1, HAUS3, ENSG00000280266, ZXDC, UBE2W, AHCY, AC131235.3, TIMM21, TMEM254, EIF3H, LINC02482, RGMB, KIF3C, GLUD1, CLP1,
THEM6, XBP1, CARD8-AS1, TMEM191C, CUX1, CAAP1, MRPL40, TBX3, HNRNPA0, R3HDM2-DT, GXYLT1, MALSU1, MIF4GD, MRPL38, BMI1, RHOT1, ENSG00000230438, IZUMO4, GTF3C6, MELTF-AS1, ZFX-AS1, BANP, OGFOD3, CLDN6, MTERF1,
ENSG00000267001, SCMH1, ARPC3, RPUSD3, SLC30A6-DT, RFFL, POLR1F, CTIF, CMBL, MCTP1, TMED1, EXOSC2, ENSG00000111780, QPRT, CEP170B, AC105137.2, ANKH, ENSG00000261459, SEL1L, ENSG00000213888, MAPRE1, DFFA, ENSG00000204791, RYR2, STX18,
C1orf122, SYCP2, LINC02615, RPL3, ISCA1, MIDN, ENSG00000258881, INTS6, GHR, MIR3912, ENSG00000188002, RASSF3, RPP21, CFAP36, MAN1A1, HSPBP1, CTNNB1, CTHRC1, MIR3678, LINC01864, CYP51A1, PCSK6-AS1, USP37, ADHFE1, HUWE1,
ANP32E, DNAJC3, C11orf71, MICU1, SMAD3, TNIP1, CEP95, LOC100131496, ENSG00000282827, ZNF34, PCNX4, PRKCB, TTLL4, PLXNA3, BAMBI, AC103591.3, EWSR1, MYBL1, H3C10, PEX39, HOOK3, SPCS2, REPIN1, LONRF1, TNPO2,
GANAB, TAOK2, TRIM24, RGN, GNB1, SH2D3C, DYRK2, SGSM1, HSD17B4, AAGAB, ZNF783, ARPC4-TTLL3, PRSS16, CA2, ITGAE, MKRN2, AC012313.9, UBAP2L, AC026691.1, ANKRD13D, EEF1AKMT1, ATXN2L, ENSG00000271855, GCH1, ROPN1L,
DARS1-AS1, SAMD4A, MSANTD2, POGZ, HPS5, RAB9A, ZDHHC7, WRNIP1, TOMM6, GREB1, CENPB, C16orf46, HMOX2, ZDHHC14, ZNF841, GATA1, PRR14L, MIR3976HG, XPO5, GNPAT, MBTD1, SP8, LOC105374655, RAB27A, DARS1,
C7orf25, CCDC163, AL031985.3, DHX36, LIN7C, ACOT2, SBF2-AS1, MIR4536-1, EXOSC5, MEIS1, TBP, ZNF670, SP3, ZNF230, SHOX2, EVA1B, ADSL, CCDC57, TRIM33, GPN1, ZNF529-AS1, ZNF525, LOC101929566, LINC01730, EFR3A,
HKDC1, ABR, TSR3, SRPK1, FAM47E-STBD1, YIF1A, LINC01962, TMT1B, MIR3187, PI4KA, TBC1D9B, TENT4A, SLC30A1, ALG14, AGL, FAF2, TMEM200B, ACTL6A, MIX23, ALG11, RPS21-DT, PDE3B, MIEN1, PKMYT1, ARFGAP1,
RNF114, LINC02995, CPD, ALDH2, TNFRSF10A-DT, AL596094.1, WNK4, ERLIN1, DMXL1, RPL13A, DOCK7, SLC37A4, PYGB, KAT2B, RNLS, PDSS1, ENSG00000257512, ENSG00000279394, AC025262.1, ENSG00000256030, EIF4E2, ENSG00000258957, AC093503.1, STRN, SUZ12,
SEMA7A, MTERF2, GPRC5C, TMTC2, NINJ1, ACBD7, KLHL36, H3C12, NPW, ENSG00000263934, LSM11, RAD9A, TBCA, DALRD3, LINC02280, ADD3, NOL10, ZBTB12, LINC02166, PWP1, AUH, C9orf85, MMACHC, TRMT5, AP004609.3,
ENSG00000278013, IL10RB, WRN, TMEM65, HEXIM1, YOD1, MIB1, HTR6, ZNF256, GOLGA5, RLIG1, ENSG00000217801, ENSG00000277599, LUC7L2, CLDN23, EEF2, AHI1, ZNF329, ZDHHC5, ARHGEF39, EHD4, SFXN4, MCU, ENSG00000271991, ARIH2,
ENSG00000257135, TYW3, UFD1-AS1, DCTD, ZNF343, TPTE2-AS1, PLXNC1, SEPTIN7P2, TSSK3, PRKAR2B, CARD9, CAPS2, NUFIP2, CLCN7, ENSG00000234816, SMG5, MTA2, PCSK4, ARHGAP24, RNASEH2B, HPS1, POLR3D, AC005332.1, ACTR8, KHK,
COPS8-DT, DUT, GLE1, FBXL6, ENSG00000233836, FXR2, JPT1, HEXA-AS1, EPS15, CCDC18, PTPN2, ENSG00000258101, TGIF1, TAF11, TMEM37, ENSG00000259522, CDK6-AS1, AKIRIN2, DHX40, ADGRL1, RNVU1-4, SNORD116-9, GPX3, ABHD10, LRP1,
AC020910.5, IMMT, ZNF622, ZNF627, ENSG00000272086, SCP2, CASC3, SLC8A2, UBE2Q2P13, POLA1, POLR3C, CPE, PYCR1, JRK, ADCY7, DDX19A, CALD1, ENSG00000231304, ST20, NAT8, SMARCAD1, ENSG00000218617, AKAP7, NPC1, KLHL20,
MAP1S, ZC3H12A, RPL31, TTC4, AL031665.2, LGALS3BP, LINC00937, CT45A10, ZNF628, ISG15, ST7L, MIR3913-1, LDHD, PRKAR2A, NUP62, MORC1, CASTOR3P, MPPE1, PLSCR3, CLTB, TTC12-DT, MDM4, ETV5, MIR193BHG, PLOD1,
PGRMC2, OAT, LRRC71, SNHG31, CENPU, CCDC82, ZNF384, STK10, DNTTIP2, RAB17, AC007405.3, ANKRD36, EIF3J-DT, ZNF180, TRMT44, ENSG00000279840, POLR3B, AC011445.2, CEP162, TMEM63A, BCAN-AS2, KIAA0753, CUEDC1, TM4SF1-AS1, SKA1,
AL133396.2, PNMA1, CDC6, TRAPPC8, AGBL5, EIPR1, SAT1, CLASP2, STRADB, H3P1, STX3, TNFAIP2, CAMKK2, MDP1, ZNF548, PDPR, PRRT3-AS1, ZBTB11, TLN1, TMEM18-DT, SLC28A2-AS1, UBE2F, ENSG00000245768, TVP23C-CDRT4, AC092720.1,
RIDA, MIR5093, RAB2B, LEMD3, UBXN6, ZIM2-AS1, SCN8A, CKAP5, MACROD1, ENSG00000229421, NRDC, CCNT2, CFL1, CNTNAP2, PMM1, ASXL1, PPM1D, RPL18, MOGAT3, ANKRD10, MTX2, EIF3E, LIN54, ENSG00000203441, SCRN2,
MAGI2-AS3, FBXW5, PDZD9, TMEM186, ABCA17P, PLBD2, ZNF224, CREBBP, FRG1, ENSG00000235586, PSMB7, PHACTR2, PLAG1, ENSG00000277782, DNAJC19, AL365295.1, KYAT1, MRPS2, PGCKA1, CCDC169-SOHLH2, RPS24, RFESD, NCAPG2, LCAT, ARID2,
TP53, POU2AF3, EDRF1, EGR1, FOXO1, THOC6, BMF, ZNF584, AC018521.7, EXT1, KIF15, NDFIP2-AS1, TUT4, TSPAN14, VPS51, RNF2, SNX10, HYOU1, IFI27L1, SMIM13, SVIP, NUDT22, PFKFB3, ZNF441, C19orf53,
PTHLH, POLDIP2, CTBP1, C19orf25, RNA5SP117, PAQR9-AS1, OMA1, CHTOP, TTC21B, UBN2, CYB561A3, PRKAR2A-AS1, THOC7, PRELID1, ENSG00000261439, ENSG00000270876, RPS15, GNA11, PDZD11, EME2, GMNN, UBE2S, PSMD7-DT, TMEM97, ENTR1,
SLCO1A2, GTPBP2, TTC9B, ALDH3A2, PDIA5, AC139530.1, RNVU1-21, CELF1, FBXL5, KLHDC1, ETAA1, STK17A, LOC124906892, NUP35, ENSG00000283196, SMOX, PPP1R12C, RAB3GAP2, SRRT, NIPSNAP3B, LOXL4, AC010319.5, STARD9, TRGV1, MAGEB2,
ENSG00000228624, SEC14L1, TPM4, MBTPS2, RNVU1-6, NADK2, ZBED6, EIF4EBP2, DNAJB5-DT, AFG3L1P, CERCAM, ZNF207, ADCK5, THBS4, PPP6R2, COX10-DT, CASP7, NUP43, RGPD8, REEP3, PIP4K2B, AXDND1, TYSND1, SPART-AS1, PLEKHA8,
GART, ZSCAN21, UBIAD1, AC111149.2, RNPEP, ZNF778-DT, MYO19, NFE2L1-DT, MYOM1, CDC42SE2, MDK, HLTF, AL357314.1, SSBP3, CUL7, AC010205.1, VEZF1, TMEM177, TTLL11, KCNH6, ZNF33A, PPIL2, HSPA4, GATAD2B, ADPGK,
PMAIP1, APOL1, IQCH, ITPRID2, PIK3C2A, VPS28, EPCIP-AS1, APRT, MRPL28, LENG8-AS1, RGS14, KPNA4, LRRK2, HAUS2, MRPL36, ISOC2, MON2, SELENOI, OGDH, FBXO45, CEP57L1, CENPX, DIS3L2, NR1H2, HSPA5-DT,
TSC22D1, NNT, FGFR1OP2, ITM2C, TNFSF9, ENSG00000249406, PRDX1, ERO1B, TMEM107, LOC124901582, LOC124904890, UBE2D3, MAFB, PSMD5, ELMOD3, TTC27, HNRNPUL2, ADISSP, AAR2, SRARP, NUDCD2, GPI, PIGZ, ENSG00000272916, ZNF670-ZNF695,
ENSG00000272647, ENSG00000243024, ENSG00000226239, LFNG, PEX6, RNASE4, TOB1, ENSG00000248587, ENSG00000251583, METTL18, POLR2M, TMEM87A, ZNF217, ENSG00000186448, ZNF493, PMS2P3, CAP1P2, MBD5, GEMIN4, SLC26A1, PGAP3, ZNF16, MGST2, XRCC4, IQGAP1,
SPRYD7, CETN3-AS1, UBXN2B, IGF2BP2, RNMT, MRPS30-DT, SERPINB1, ENSG00000269307, RPL37A, ZNF611, GOLGA2, AHI1-DT, HSP90AA1, ACHE, CPEB2, GTF3C2, HERC3, CAMK2B, WARS1, PHF20L1, COQ5, TCAM1P, KLHL22, PCCA, ENSG00000233509,
SCHLAP1, ZNF260, RPL6, SERPINA3, PNISR, ZWILCH, FGA, ENSG00000273472, SPPL2B, SDF2, TLNRD1, SYT7, FUT4, IER3IP1, CDK13, DMPK, MIR3663, NRP1, RNA5SP477, VPS13D, COX5A, TDG, BRI3BP, RHOJ, LMCD1,
FAM199X, ENSG00000225506, ZNF133, LOC124903098, EMBP1, PPP1R13B, CARD8, THAP8, CMTM6, DENND1C, NPHP1, SNHG10, AC091965.1, TTR, SNHG25, EMG1-1, MRPS7, Z93930.3, LARP1B, MOB1B, ENSG00000272523, NUFIP1, GMPS, C1orf52, NAGLU,
ENSG00000257252, TTC8, EEF1B2, TMEM182, FBXO15, ENSG00000186184, ZNF599, CCDC39-AS1, SURF6, MINPP1, ZNF296, LCORL, VCF2, EEF2KMT, FBXL9P, DGKE, RNF207, ITGAL, C12orf76, MYCBP, TMTC4, ENSG00000279859, ST3GAL3, MTIF2, AC009133.4,
SYNJ2BP-COX16, CXXC1, MSX1, ENSG00000203497, ABCF1, VPS8, C6orf47, TAF4, AC008572.1, ENSG00000256861, CD164, CFAP298, GAS2L1P2, BCL2L2, RGL2, PLRG1, SPRY2, ERN1, MAPKAPK5-AS1, EIF3G, MED16, MTG2, CSKMT, RPAP2, MPZL3,
C19orf38, IGF2BP3, GATAD2A, VTRNA1-2, ELF2, TSR1, TRPT1, ZSCAN5A, TSNAX-DISC1, ENSG00000223635, IPPK, ARFRP1, ZNF26, ENSG00000273154, NRIP1, TIMM29, ZNF767P, ALAD, WDR20, PPP1CC, IGLV6-57, STIM2, ENSG00000251685, R3HCC1L, BUD31,
AC005546.1, ADH5, AC002470.1, ALDOA, CDK8, ZNF500, LYZ, GFM2, HCG27, AC099811.5, TMEM41A, HMGB2, SLC20A2, ARPC4, ENSG00000213486, RNF149, RFPL2, PKN3, PHF19, TDRKH-AS1, EFHD1, RBM23, ATP6V0E2, CYB561D1, TFDP2,
AXIN1, ARHGEF2, EOLA1-DT, ENSG00000283563, CLINT1, ENSG00000197536, TMEM106B, SFTA2, LZTS3, SPRYD4, ZRANB2, PET117, ENSG00000244627, SOCS1, CERS6, CFAP276, PPP1R16A, ORMDL3, BSG, FZD4, ENSG00000253133, SERINC5, PLD3, NQO2, SUMF2,
ENSG00000257800, BPTF, AC135178.4, PANK1, NSDHL, ACTN1-DT, RBM38, AL359711.2, GPKOW, AC013394.1, WHR1, DNAJC30, TLCD1, BCL9L, LRRC8A, SPAG8, SLC39A14, ZNF236-DT, GTF2E2, ATP5F1E, SRP72, ZNF563, TTC3, PIGK, SUGT1P1,
ENSG00000268870, AC006116.9, ZNF542P, HEY2, ZNF574, PAIP2, ANAPC10, NOL3, RBFA, ARFIP1, GATAD1, CSTF3, HJURP, LINC01056, ZNF644, ICA1L, SECISBP2L, UTS2B, PPIE, AMER1, ZNF101, LINC01692, ENSG00000269054, CALCB, COA3,
PPP3CA, DUSP9, ENSG00000257327, ENSG00000268107, FZD5, ENSG00000255992, LOC105370061, ENSG00000261575, AL139035.1, NOC4L, NUF2, BORCS5, USP25, POP1, AC100778.3, TMEM183A, C2orf76, COMMD2, ALG3, DNAJA2, IKZF3, ENSG00000125514, GLO1, TK1, CTU2,
KAT14, INSIG1-DT, NRBP2, PFKFB3-AS1, DANCR, IFT81, HIP1, IER5L, C11orf24, CYBC1, ENSG00000167807, BCKDHA, SEC61G, ZNF79, MYO1E, MIR762HG, CREB3, STYXL1, NEU4, ABCA11P, MIR4437, GLIPR1L2, AXL, ZW10, ATP5MF-PTCD1,
DNAJB12, RXRA, ANAPC2, LAMTOR2, ENSG00000250309, DSEL-AS1, MGAT4B, CICP12, ENSG00000224157, U2AF2, H2AX, ARLN, BYSL, AKT1S1, DAPK1, BBS7-DT, ODC1, FMR1-AS1, PPFIBP1, MRPL45, LINC01909, SNRNP200, AC005486.1, TOGARAM1, CCDC134,
IRF2BP2, SGSM2, ESS2, NSMCE3, AL359397.1, TMEM126A, PRMT5, USF2, YIPF7, CCDC15, RSAD1, CC2D1B, MIR3190, KANSL3, ARHGDIA, ITPKA, ELOB, RPL13, HEXIM2, HERPUD2-AS1, LMAN1L, ARHGEF7, TBCB, AGPS, ARFGAP3,
AP005329.3, THUMPD1, MESD, RNVU1-18, AC115618.1, ZC3H18, PLA2G15, ACTN4, NDUFAF4, ZNF697, AC145285.6, ZNF516-DT, ATP6V1B2, TAX1BP1, SNORA78, COX10, ZNF239, GAREM2, BMP2K, DNAI7, MAF1, AC026191.1, PDZD7, ZFAND5, RUVBL1,
HM13, TGDS, ZNF721, RALY, RASSF8, TBX6, ZC3H12C, PRAME, FAM76B, CRYZL2P-SEC16B, ENSG00000279602, EEA1, LINC00957, ENSG00000267322, INTS14, ASCC3, LPP, ENSG00000279140, ATMIN, SLC7A6OS, LMNTD2, FLNB, MANEA, PDLIM1, EPS8L2,
ENSG00000280367, SETDB2, PARP12, CCT5, ADAM22, GORAB-AS1, HSF2BP, XIAP, ENSG00000253480, ENSG00000259826, ADAMTS10, ZNF419, ADAM10, FKTN-AS1, BUB1B, RCN1, PIM1, BTF3, UMPS, KLF4, APEX1, OTUD3, CCDC174, AC020743.3, DGCR2,
ATF7IP, ZSCAN26, GVQW3, HSPA2, KCTD21-AS1, CFAP210, ZNF148, WHRN, ITFG2, XCR1, FBXL12, MOB1A, ENSG00000181222, PLLP, ZNF107, PURB, OFD1, AC090912.1, ENSG00000246560, ID1, SRP14, TBL1X, GNB4, POLG-DT, FNDC3B,
VAMP3, AP000769.2, ENSG00000255136, ENSG00000264772, HEBP2, COA5, ZSCAN22, ABCA4, AC243547.2, ATP13A3, SMAD5, GNA15-DT, SESN2, MAPK8IP3, CNTRL, ATP5MC3, PIGH, MICAL2, NECAP2, PSMG4, VAMP2, C19orf73, SLC26A11, AC051619.6, SNX17,
ATP5MC2, SNRPD2, CEP72, MYL5, PHLDB2, SNRNP48, ZBTB9, ENSG00000269646, USP34-DT, FUT8, ENSG00000223473, SPA17, AFG2A, PPM1M, DNAJB1, VMP1, CANT1, TANK, SMPD2, ATG7, PRELID3A, THOC5, SPHK2, WDR53, GPN3,
MAP7D1, ATF6-DT, ENSG00000270982, EPS8, BLVRB, NOM1, PRR4, DHX57, VEGFB, IKZF5, SNX7, ENSG00000267335, MARCHF6, CCDC125, PRPF18, BEND6, AL359878.1, C19orf44, ZNF10, TMEM209, IL5RA, PITPNC1, ATG16L1, RPS4XP16, ZFP69B,
GPER1, ERVE-5, ZPR1, ENSG00000273432, CCDC91, STK3, MMS19, ACTR3, FAM187A, IER2, YWHAH, STOX1, LACTB2, NAGPA, ENSG00000238290, ENSG00000258285, ENSG00000228801, C11orf65, USP31, AMH, PPP1R21, ENSG00000237753, ENSG00000237298, ENSG00000236816, RHBG,
ENSG00000234678, MARCHF6-DT, SYNJ2, POFUT2, STAU1, WASHC2C, HSPA1B, SDHD, TSLIG1, AP002478.2, RNF126, ESYT1, TRAM1, LSM7, LIG4, ABCF3, BLM, PON2, SRSF3, TIPRL, CCNL1, HAAO, ENSG00000231160, ZSWIM4, ZNF324B,
UQCRQ, SCN4B, MMUT, MIR100HG, BTG3, CAB39L, CDIN1, ZNF528, RBBP8, ZFX, HDAC11, MEAF6, FMC1, WASHC4, MAGEH1, LRRC45, SPATA17, SLC44A1, LRP12, USP28, AL139120.1, SDHAP3, DHX34, FIRRM, ART4,
MARS1, ZNF805, STT3A, TANGO6, SSUH2, ZNF45, COMMD3-BMI1, EIF1, SIDT2, ASB13, COMTD1, VSNL1, GTF2A2, RAB10, TMX1, ZNF165, UBA1, ANKRD17, TGIF2, DDX1, SLC37A3, HS2ST1, KLHL26, ACADS, HAUS5,
PLPPR1, SLC39A3, SMAD2, ENSG00000230084, EIF3A, STAT6, TK2, SLK, TRMT2A, CDON, PLEKHM1, ABO, CIAO2B, RPS3A, CNTD1, MIDEAS, ENSG00000271361, TMEM203, CILK1, AC093152.1, ECE1, SLC25A51, PRKRIP1, AC004803.1, AMIGO2,
RPLP1, NFIC, SFXN1, ENSG00000276784, ZYX, FUS, MAN2C1, ARL4A, ZNF440, ENSG00000225806, PARP16, MPC1, TAF1, ZFP37, TIMM44, C17orf67, RRP36, ACTB, MIR3928, TTF2, RNA5SP19, CDKL1, COLCA1, DHPS, FAM186A,
KIF4A, ERF, NMU, POLR1A, GNB5, DDX50, RNVU1-26, ENSG00000226853, C10orf88B, KAT5, AC142472.1, AC074050.2, LINC01431, ESR2, PPP1CA, TMEM127, TAF3, METAP1, PRRC2A, PEX12, Z93930.2, AC100835.1, INTS2, ACKR2, TPM1,
LIMD1, RAD51D, TBC1D32, B4GALT6, PCDHB2, SUPT5H, RAB11B-AS1, GPAT4, SPPL2A, TRIM28, ANKRD39, RPL29, NECTIN2, RBAK-RBAKDN, TUBA1C, RNU1-108P, PPP2R5C, ARHGAP29, TNFRSF12A, NDUFS4, SIRAL2, MAT2B, NDUFB5, HR, ELP6,
JUND, PIM2, MRPL4, ENSG00000261071, RNF41, ZNF761, DSC2, MCM3AP, C5orf15, ENSG00000276991, PREP, YBEY, WDR18, UBA5, ZGLP1, ENSG00000272853, FAM117B, MATK, MRPS27, RALBP1, BAIAP2L1, UNC119B, CCNE2, DEDD2, ALOX12B,
NHLRC2, HNRNPAB, LINC02739, NUTM1, AL137009.1, TEX264, CSRP1, SIPA1L1, ZFR, CYRIB, SREK1, COL8A2, ANXA6, ABLIM1, TRAPPC12, NCOA4, SUGCT, ENSG00000260282, ADD1, SGK1, SLC35D4, MIPEPP3, FAM216A, TMCC3, RABL2A,
WDR4, ADAT1, OARD1, SELENOOLP, ENC1, ENSG00000174840, TDP2, PHYHIP, COPG1, LINC02777, AC011005.4, ZFP36L1, ELAC1, TWF2, ENSG00000258674, RND1, VOPP1, ENSG00000230185, MARS2, KIAA0825, KCNS3, ENSG00000256591, CXCL12, ACAA2, RNF123,
NPIPB2, YPEL3-DT, LEPROT, ENSG00000255663, TMA7, KIF3B, IQGAP2, MNAT1, GALK1, COA1, RPS6KA5, AFF1, UBA52, SDCCAG8, CD63, CATIP-AS1, WDR74, UGDH-AS1, HPD, ATP8B3, METTL2A, ENSG00000267228, RHOB, CTSA, RPS17,
TEN1, CLK2, MILIP, APPL1, TARS2, B3GAT3, ADAMTS17, RPS11, ADGRA3, AQP7, ZNF610, PDK1, AP1G1, ENSG00000269026, UNC13D, ENSG00000228065, ZNF571-AS1, P4HA2, EML2, ATP8A1, IQCH-AS1, SHOC2, MAGEB1, SERF2, PIGP,
SEC22C, TENM3, ENSG00000249540, LENG8, SVOP, ARHGAP28, AL357127.1, GSPT1, MRPS25, PDCD6IPP2, GTF2A1, SCAF11, Z99774.1, CEBPZ, ADIPOR2, TRIR, CSGALNACT1, TIMM23B, ENSG00000259784, H2BC18, PLD1, ENSG00000244573, BNIP3, AP002761.2, GYS1,
SRD5A3-AS1, ARID3A, ITFG2-AS1, DERA, IRF9, RAP1GAP, RDH10-AS1, KCNH1, PRRC2B, APOOL, SRRM1, ATAT1, CHD1L, NEK6, EPHX2, VPS39, USP42, OTUD7B, AC017083.1, DROSHA, LRRC59, SF3B4, CLPTM1L, SGSM3, EHHADH,
UGGT1, EXOSC8, SLC16A5, RHNO1, RAPGEF3, CCDC194, ACOT6, USP34, RHBDF2, ENSG00000230216, AC005944.1, ZNF292, SLC35C1, PIGW, ZDHHC23, ZBTB40, B4GALT4, ANKRD49, SLC25A1, GOSR2, ZNF830, FUCA2, MTOR, MAST4, PRMT7,
SMAGP, CAPG, USP15, ENSG00000255104, LIPT1, ENSG00000271616, JMJD8, LZTS2, DPP3, GALNT11, TSEN2, CCDC14, GOLPH3, TMEM221, MAN2A1, FAN1, DHDDS, ZNF442, CRYBG1, FBXO4, DDX56, SNHG12, STAT2, LTA4H, RSL24D1,
RNFT1-DT, RPL10P12, STT3B, JUNB, FOXA1, ASAH1, MIR933, SUV39H2, PLEC, MALAT1, HBS1L, ENSG00000263620, HORMAD1, IGF2BP1, INTS5, KLHDC2, ENSG00000260338, ENSG00000267173, TSPOAP1, CAND1, C1orf167-AS1, UBE2D2, FASN, TMSB10, TP53BP2,
MERTK, ZNF18, BBC3, ENSG00000229143, BHLHE40, DCLRE1B, PABPN1, GGA3, RETREG2, CIAO1, VSTM4, EEPD1, TOMM40, NELFB, NAP1L1, SGCE, ZNF649, TMEM134, SLC26A2, USE1, CFAP107, ZNF461, SLC12A5, RN7SL736P, AC084871.1,
PNKP, METTL9, TFAM, ENSG00000203321, NOD1, DPF2, DPP8, ZSCAN29, LINC-PINT, DRAP1, ZMIZ1-AS1, RASSF8-AS1, CSGALNACT2, NALF2, AC137590.2, CADM1, DYNC2I1, MIR7-3HG, YWHAG, BEND3, BATF2, LINC01504, AEN, THUMPD2, MRPL19,
SEC31A, PCBP1-AS1, ENSG00000259171, RPS7, SLC2A5, AC079949.2, VTA1, MARF1, TNRC6C, COG7, ARL5B, ENSG00000100101, MCRIP2, MYC, SNHG32, JPT2, RPS14, TUBGCP6, POLR2K, TIMM17A, RNU6-1276P, RUBCN, ARHGEF12, TMEM263-DT, ZRANB2-DT,
B4GALT5, EHBP1L1, TSG101, GALT, UROS, RNF183, MIR1205, SNTB2, TIGD4, RRP1, ENSG00000231471, ZNF518A, PCM1, BBS7, LDLRAD1, MIR210, CCDC136, FOCAD-AS1, RPL36A-HNRNPH2, SLC16A1, ENSG00000273049, OLA1, NOC2L, ARHGEF16, AL133372.2,
PPP4R2, AC008406.3, LINC02367, PARL, AGPS-DT, CDC42EP4, DLGAP4, ADSS1, FBXO38, BRMS1, PPIA, ENSG00000251604, MTMR10, SIRT5, DENND3-AS1, NDUFA11, LINC01144, TRPC4AP, TIMM50, IBA57-DT, ENSG00000272556, ZC3H4, ENSG00000259130, RCC1, ZC3H7B,
RNASE11, STK4-DT, SLC38A1, AL049796.1, DHTKD1, GLUL, ABALON, BCL3, JMJD1C, COA6, GCHFR, ABHD12, DNAAF9, SNTG1, MCM2, AP001107.5, LTBP1, AC068580.1, SH2B1, LPXN, CHTF8, MAZ, TSC22D2, ENSG00000227036, ZNF614,
D2HGDH, CDV3, NUP93-DT, GABRE, HMGB3P22, CDC42BPA, RNF144B, RBPJ, PPHLN1, AC110285.6, ATRN, RWDD3, TP53I3, ZNF595, ENSG00000276302, NDUFB4, RBM47, PHLDB1, LNCATV, MBNL1, IDH2, WDR12, SLC35E3, Y_RNA, ANGEL1,
NPAT, TMEM14B, MIR6853, JSRP1, NICOL1, SPATA4, ORAI3, MIATNB, AVPI1, SHCBP1, HAUS7, UBE3A, PDLIM7, TIGD1, NAF1, PRDM1, AC009133.2, ENSG00000227946, NDUFV1-DT, EPAS1, GPR17, GAMT, LOH12CR2, LOC101929408, ZNF550,
WWP1, ZNF84-DT, SPINK9, MIR223HG, EFNB1, VSIG10, ZNF497, TTLL13, COX7C, ILF3, BHLHE40-AS1, ST8SIA1, ZNF385A, KDM8, HSPG2, DPY19L3-DT, NDUFS1, SYNRG, LINC00881, MCCC1, SMG1, RALGAPA2, KDM6A, ENSG00000261832, UBE2E3,
TWF1, ENSG00000256632, MAD2L2, LMNA, PRSS27, SECISBP2, MIR373, DCUN1D2, SYS1-DBNDD2, LOC124902769, ENSG00000260521, ZNF106, LINC02356, CD274, SLC9A5, ELP5, NAPB, IFRD1, MAP2K1, AHCTF1, ANKRD40, ENSG00000267261, UBB, ZNF518B, FIGN,
MRPS14, MIR5695, MGAT1, ZNF570, LINC03009, LOC100505942, AC242426.2, POMK, AC074044.1, KRT8, C11orf68, ENSG00000274760, COMMD7, COX6A1, MAN2A2, C5orf47, BARHL1, PGPEP1, SOX12, ALG1L1P, PAICS, MGAT4A, ENSG00000278953, ENSG00000267751, LAMP1,
ENSG00000262879, GPATCH2, SDHAP1, ENSG00000223398, GLRX3, CYB5R3, TGM2, EPS15L1, TXN2, EP400, UBE2J1, SFT2D3, WDSUB1, VAMP1, AKT2, PARS2, CCNG2, LCN8, LINC00853, HROB, SPAG4, SPTBN4, ARHGAP45, FHL1P1, CPSF7,
ENSG00000259467, GRK4, PEG10, NARS1, ENSG00000167774, MIR4757, ENSG00000257433, ASAP3, PRXL2B, ENSG00000260657, INSM2, ENSG00000234494, RPL14, ENSG00000280571, NUP210, GCN1, AC010271.2, AL161785.2, FAM162A, DDX3X, ANO8, UBAC2-AS1, AC004528.2, PHKA1, SCAMP1,
TBC1D8B, ENSG00000229862, EEF1A1, ENSG00000258384, UBE2H, BTNL9, ATF6, LOC124902280, ATP6V1H, GNA13, CDRT15P3, IL6ST-DT, STMN3, YPEL1, FOXJ3, KIAA1143, EOGT, AL355303.1, FAM86DP, ASB6, SLC52A2, HELLS, BCOR, MCRS1, ENSG00000164616,
MIR5188, URGCP-MRPS24, OPRL1, ENSG00000225398, MRPS33, F2RL3, PEDS1, ABCA5, C6orf52, LINC01569, UQCC4, SGO1, CCDC138, SORD, PRO1804, ENSG00000259066, RAB7A, PGRMC1, GATA2, RAD18, IDH1, YTHDC2, BACH2, DICER1-AS1, CD74,
ENSG00000253695, FBXO6, TECR, CITED2, CEBPG, BAZ1A-AS1, TAS1R1, CXCL17, EPHX1, KLHL28, COX7A2, MAPK6, MCM7, SOS2, KNSTRN, POU4F1, ENSG00000263212, GPR155, SHARPIN, ARMCX5, ENSG00000242073, HIPK3, FASTKD2, ENSG00000219329, DNAJC3-DT,
ZNF585B, SURF4, ENSG00000271576, CLCN3, APLF, TAB2, RAB3GAP1, DHRS1, SLC20A1, BTNL12P, ENSG00000260213, LINC02213, ENSG00000280129, CFAP97, AGGF1, CYGB, KIFC2, MRPL54, NPRL3, TBPL1, NDUFC1, ENPP3, KBTBD4, DDX54, ZNF740,
ZFPM1, INPP5B, MAVS, ZFHX2, MTMR3, TMEM258, TMEM9, ZSCAN9, SESN3, MIR7155, FAM234B, APC, CIRBP, CCNB2, PLEKHA2, ENSG00000227110, ENSG00000182912, RNF10, AC112220.2, LOC124900322, C3orf38, DECR2, PSRC1, ZDHHC21, ENSG00000179101,
SNX25, AHSA2P, MKS1, AC010976.1, CLPB, AC010504.1, SCG2, AL158152.2, FER, MIR132, NDUFAF2, FUBP3, TSTD3, ATP11B, AC145207.7, SMU1, ENSG00000260608, ENSG00000283269, ENSG00000235944, EXOSC6, RBM14, SLC4A7, PSME2, PCNX4-DT, AC015912.3,
RMP64, JARID2-AS1, ENSG00000259319, SPC24, RNVU1-3, SIRT3, SEC24A, ENSG00000267188, RBMX, COQ10A, SDHAP2, PNPO, EPC1-AS1, ZNF229, CUL9, CDC27, MAST3, AC010997.3, SPRING1, CSGALNACT2-DT, SSRP1, ZNF383, ZNF212, PIGT, COL9A2,
EFCAB14, RASSF7, ATP6V0A1, UBE2K, METTL2B, ZNF331, ENSG00000171570, SNX29, AC005391.1, ATCAY, EMC1-AS1, ENSG00000258704, APOA1, ATRAID, NSL1, MYOZ3, CCDC12, PDIA3, LINC02432, TJAP1, TLE2, G0S2, NOA1, RABGGTB, AC027801.1,
SLC24A1, PAPOLA, HSPA8, NOP2, EVI5, NSMCE2, ENSG00000228265, DXO, C19orf81, SASS6, POLR2I, ZNF507, SRSF11, NDUFA12, LMNB1-DT, CAD, HTRA2, LOC101927793, RPL24, SMG8, GNAI3, ENSG00000260093, ADPRHL1, SLC38A2, RPS18,
RAP2B, COMMD8, EXD1, CRELD1, CXCL2, DRAM1, POLDIP3, RELA, ENSG00000255790, STX18-AS1, MCCC2, ZNF556, RETSAT, LOC100996437, FANCA, ENSG00000224086, PPP2R5A, PCGF2, ENSG00000227589, ENSG00000269110, ENSG00000238123, VAC14, GALNS, AC015908.4, KANSL2,
GORAB, ACBD4, FNDC3A, RERE, PDPR2P, FANCD2, GGACT, JMY, MAPT, CDC50A, CREB1, FAM184A, CRTC3-AS1, IL5, KCTD10, MHENCR, UPP2, PTPN12, FBXL2, MRPL34, BCDIN3D, CD47, RNF7, CHCHD2, EMILIN2,
PRR7, SRSF10, YPEL3, GPR160, THEMIS2, LOC101926907, METTL15, ARHGEF15, MED26, EMX1, CKMT2-AS1, TTLL9, NRAS, MTTP, RUFY3, ATG4B, SS18L1, ATXN7L2, LLPH, TMEM220-AS1, LOC100996660, TNFAIP1, CYFIP2, BCL2, RIF1,
CCT6P1, ZNF347, RASGEF1B, NKRF, ZNF778, CCDC34, YIPF6, CLDN12, TAF10, GGH, UBAP2, RPL39, USP48, FOXO3, NDUFV2-AS1, AC009309.1, ING1, OSGIN1, TAF7, SPICE1, AMZ2, RNF138, ENSG00000224358, RORA-AS1, RPS10,
KAZALD1-DT, SPMIP4, POP4, FIP1L1, MIR638, PBK, SPX, PGAP2, ZC2HC1C, CPT1C, STXBP4, SRSF7, ENSG00000251108, DIMT1, DNAJB2, CTH, PIGC, SSU72-AS1, ASF1A, H2BC13, STXBP5L, C12orf57, DAB1, TINF2, ZKSCAN1,
ENSG00000254635, ENSG00000216775, DCPH1, VPS4A, CCDC191, SLC66A3, ZBTB33, KDELR2, AMD1, ENSG00000240063, TAF1A-AS1, S100PBP, ARFGAP2, IFT38, ENSG00000267986, ATP5F1A, QTMAN, ZNF543, ZNF582-DT, AC093249.2, GUK1, A2M-AS1, HERPUD2, RN7SL832P, MBLAC2,
PKP3, CCNYL1, CES3, GTPBP1, KIFC3, RPTOR, NDC1, ZNF22-AS1, MRPS34, AC103724.3, NBPF25P, PIGG, DRG1, OSBPL6, LRRC49, FAR2P3, ENSG00000280153, POLR2D, RAD51C, ENSG00000272822, RHOT2, SMIM2-AS1, EEF2K, SFSWAP, LOC100130612,
EXOC1, SLC13A3, NR1H3, LPGAT1, RBM14-RBM4, GLDC, HP1BP3, METTL5, UBXN2A, SF1, PHF8, CARM1, BAG3, ENSG00000247317, CCNA2, HYAL3, ASB1, ENSG00000262099, TNRC6A, COX15, STIMATE-MUSTN1, AC005332.4, IL17RB, TMEM147, TDRKH
